# extrinsic apoptotic signaling pathway

Organism: Homo sapiens
Source: Gene Ontology annotations
Aspect: biological process
Evidence codes: IBA biological aspect of ancestor; IDA direct assay; IEA electronic annotation; IMP mutant phenotype; ISS sequence or structural similarity; NAS non-traceable author statement; TAS traceable author statement

The series of molecular signals in which a signal is conveyed from the cell surface to trigger the apoptotic death of a cell. The pathway starts with either a ligand binding to a cell surface receptor, or a ligand being withdrawn from a cell surface receptor (e.g. in the case of signaling by dependence receptors), and ends when the execution phase of apoptosis is triggered.

Genes annotated directly (38):
- TNFSF12 (TNF superfamily member 12): involved in, IBA
- IL6R (interleukin 6 receptor): involved in, TAS PMID:15100312
- ACVR1B (activin A receptor type 1B): involved in, IMP PMID:9884026
- FAS (Fas cell surface death receptor): involved in, IMP PMID:22891283; IEA
- CASP8 (caspase 8): involved in, IDA PMID:21785459; IDA PMID:35446120
- SMAD4 (SMAD family member 4): involved in, IMP (has input TGFB1) PMID:22821565
- RIPK1 (receptor interacting serine/threonine kinase 1): involved in, IMP PMID:10521396; IDA PMID:7538908; IMP PMID:8612133; IEA
- G0S2 (G0/G1 switch 2): involved in, IDA PMID:19706769; IBA
- GSK3A (glycogen synthase kinase 3 alpha): involved in, ISS (part of cellular response to dexamethasone stimulus); IEA
- FADD (Fas associated via death domain): involved in, IMP PMID:16611992; TAS PMID:18309324; IDA PMID:21785459; IBA; 1 more
- CD27 (CD27 molecule): involved in, IDA PMID:9177220
- P2RX7 (purinergic receptor P2X 7): involved in, ISS
- RNF41 (ring finger protein 41): involved in, IDA PMID:14765125
- INHBA (inhibin subunit beta A): involved in, IDA PMID:9884026
- BAX (BCL2 associated X, apoptosis regulator): involved in, IDA PMID:15214043
- CIB1 (calcium and integrin binding 1): involved in, TAS PMID:19805025
- TRADD (TNFRSF1A associated via death domain): involved in, IMP PMID:16611992; TAS PMID:18309324; IBA
- TNFRSF10A (TNF receptor superfamily member 10a): involved in, IDA PMID:21785459
- TGFB2 (transforming growth factor beta 2): involved in, IDA PMID:17217916
- IL12A (interleukin 12A): involved in, IDA (occurs in vascular associated smooth muscle cell) PMID:16942485
- NGFR (nerve growth factor receptor): involved in, IDA (occurs in blood vessel endothelial cell; part of positive regulation of endothelial cell apoptotic process) PMID:26268439
- TGFB1 (transforming growth factor beta 1): involved in, IDA PMID:15334054; IDA PMID:26572508
- SMAD3 (SMAD family member 3): involved in, IMP PMID:15334054; IEA
- MLLT11 (MLLT11 transcription factor 7 cofactor): involved in, IDA PMID:18852119
- BAG3 (BAG cochaperone 3): involved in, IEA
- CASP7 (caspase 7): involved in, NAS PMID:19782763
- CD70 (CD70 molecule): involved in, IDA PMID:9177220
- TNF (tumor necrosis factor): involved in, IDA PMID:11577081; IDA PMID:16611992
- IFNG (interferon gamma): involved in, IDA (occurs in vascular associated smooth muscle cell) PMID:16942485
- FASLG (Fas ligand): involved in, IDA PMID:22891283
- JAK2 (Janus kinase 2): involved in, ISS
- BAD (BCL2 associated agonist of cell death): involved in, IMP PMID:18852119; IBA
- SIVA1 (SIVA1 apoptosis inducing factor): involved in, IDA PMID:9177220; IBA
- GSK3B (glycogen synthase kinase 3 beta): involved in, ISS (part of cellular response to dexamethasone stimulus); IEA
- IFI27 (interferon alpha inducible protein 27): involved in, IMP PMID:24970806
- PDPK1 (3-phosphoinositide dependent protein kinase 1): involved in, IMP PMID:16207722
- TNFRSF1B (TNF receptor superfamily member 1B): involved in, IBA
- HIPK1 (homeodomain interacting protein kinase 1): involved in, IDA PMID:15701637

Complexes and other annotated entities (1):
- Caspase-7 complex: involved in, NAS PMID:19782763

Further genes annotated to more specific terms (39):
- BAK1 (BCL2 antagonist/killer 1)
- BCL2 (BCL2 apoptosis regulator)
- BCL2A1 (BCL2 related protein A1)
- BCL2L1 (BCL2 like 1)
- BCL2L10 (BCL2 like 10)
- BCL2L2 (BCL2 like 2)
- BID (BH3 interacting domain death agonist)
- BIRC2 (baculoviral IAP repeat containing 2)
- BIRC3 (baculoviral IAP repeat containing 3)
- BLOC1S2 (biogenesis of lysosomal organelles complex 1 subunit 2)
- BOK (BCL2 family apoptosis regulator BOK)
- CASP2 (caspase 2)
- CASP8AP2 (caspase 8 associated protein 2)
- CFLAR (CASP8 and FADD like apoptosis regulator)
- CRADD (CARD and death domain containing adaptor protein)
- DAB2IP (DAB2 interacting protein)
- DAXX (death domain associated protein)
- DDX3X (DEAD-box helicase 3 X-linked)
- DDX47 (DEAD-box helicase 47)
- DEDD (death effector domain containing)
- DEDD2 (death effector domain containing 2)
- DELE1 (DAP3 binding cell death enhancer 1)
- DIABLO (diablo IAP-binding mitochondrial protein)
- ERBB3 (erb-b2 receptor tyrosine kinase 3)
- FGFR3 (fibroblast growth factor receptor 3)
- GABARAP (GABA type A receptor-associated protein)
- ITGAV (integrin subunit alpha V)
- MCL1 (MCL1 apoptosis regulator, BCL2 family member)
- MOAP1 (modulator of apoptosis 1)
- NFKBIZ (NFKB inhibitor zeta)
- NGF (nerve growth factor)
- PRNP (prion protein (Kanno blood group))
- SPI1 (Spi-1 proto-oncogene)
- TNFRSF10B (TNF receptor superfamily member 10b)
- TNFRSF1A (TNF receptor superfamily member 1A)
- TNFSF10 (TNF superfamily member 10)
- TRAF2 (TNF receptor associated factor 2)
- TRAF5 (TNF receptor associated factor 5)
- ZDHHC3 (zDHHC palmitoyltransferase 3)

Identifier: GO:0097191
Synonyms: extrinsic apoptotic pathway; extrinsic apoptotic signalling pathway
Parent terms: is a cell surface receptor signaling pathway; is a apoptotic signaling pathway
Child terms with annotated genes: extrinsic apoptotic signaling pathway via death domain receptors (37); death-inducing signaling complex assembly (3); extrinsic apoptotic signaling pathway in absence of ligand (15); fibroblast growth factor receptor apoptotic signaling pathway (1); B cell receptor apoptotic signaling pathway (2)
